Organism: Homo sapiens
Source: Harmonizome dataset CTD Gene-Chemical Interactions
Set type: chemical
Association: gene-chemical associations by manual literature curation
Measurement: association by literature curation

Genes (17):
TNF RELA NFKB1 NFKBIA PTGS2 CHUK MAPK3 MMP9 FOS NOS2 CYP19A1 CASP3 MAPK1 IKBKB BCL2 IL1B BAX

Gene list: Bee Venoms
Link: http://ctdbase.org/detail.go?type=chem&acc=D001514
